neuroinflammatory response
Mus musculus, miEAA, miRPathDB GO Biological process mature

microRNAs (2):
- mmu-miR-1948-3p
- mmu-miR-568
